Organism: Homo sapiens
Source: Gene Ontology annotations
Aspect: biological process
Evidence codes: IBA biological aspect of ancestor; IDA direct assay; IMP mutant phenotype

Genes annotated directly (3):
- CALCOCO2 (calcium binding and coiled-coil domain 2): involved in, IMP PMID:23022382; IMP PMID:25771791; IBA
- LGALS8 (galectin 8): involved in, IMP PMID:22246324; IMP PMID:28077878
- RNF213 (ring finger protein 213): involved in, IDA PMID:34012115

GO term: xenophagy
The selective degradation of intracellular pathogen or some part of an intracellular pathogen (e.g. viral capsid) by macroautophagy.
Identifier: GO:0098792
Parent terms: is a macroautophagy; part of defense response to other organism
